# negative regulation of aggrephagy

Organism: Homo sapiens
Source: Gene Ontology annotations
Aspect: biological process
Evidence codes: IDA direct assay

Any process that stops, prevents or reduces the frequency, rate or extent of aggrephagy.

Genes annotated directly (2):
- HDAC6 (histone deacetylase 6): involved in, IDA PMID:31857589
- LYPLA1 (lysophospholipase 1): involved in, IDA PMID:37802024

Identifier: GO:1905336
Synonyms: down regulation of aggrephagy; down-regulation of aggrephagy; downregulation of aggrephagy
Parent terms: is a negative regulation of macroautophagy; is a regulation of aggrephagy
Regulates: negatively regulates aggrephagy
